Organism: Rattus norvegicus
Source: Gene Ontology annotations
Aspect: biological process
Evidence codes: IMP mutant phenotype

Genes annotated directly (1):
- Abcc8 (ATP binding cassette subfamily C member 8): involved in, IMP PMID:25891870

GO term: positive regulation of uterine smooth muscle relaxation
Any process that activates or increases the frequency, rate or extent of uterine smooth muscle relaxation.
Identifier: GO:1900721
Synonyms: activation of smooth muscle relaxation of the uterus; positive regulation of smooth muscle relaxation of the uterus; up regulation of smooth muscle relaxation of the uterus; up regulation of uterine smooth muscle relaxation; up-regulation of smooth muscle relaxation of the uterus; up-regulation of uterine smooth muscle relaxation
Parent terms: is a regulation of uterine smooth muscle relaxation; is a positive regulation of relaxation of smooth muscle
Regulates: positively regulates uterine smooth muscle relaxation
